Organism: Homo sapiens
Source: CellMarker 2.0
Tissue: Airway epithelium
Condition: normal

Marker genes (3):
- CEACM6: experiment (PMID 32432483)
- TFF2 (trefoil factor 2): experiment (PMID 34010630)
- MUC5B (mucin 5B, oligomeric mucus/gel-forming): experiment (PMID 34010630)

Cell type: Mucous cell, Airway epithelium
Cell Ontology: CL:0000319
Papers: Expression of the SARS-CoV-2 ACE2 Receptor in the Human Airway Epithelium. American journal of respiratory and critical care medicine 2020 (PMID 32432483) | VEGF receptor 2 (KDR) protects airways from mucus metaplasia through a Sox9-dependent pathway. Developmental cell 2021 (PMID 34010630)
